Organism: Homo sapiens
Source: Harmonizome dataset DisGeNET Gene-Disease Associations
Set type: disease
Association: gene-disease associations curated from genetic association studies
Measurement: genetic association by data aggregation from genome-wide association and other genetic association studies

Genes (13):
ACE, BEST1, DMD, ETFA, GH1, IFNA1, IFNA13, MUC1, NPPA, REN, SLMAP, TARDBP, TTN

Gene list: Ventricular Dilatation (Disorder)
Link: https://www.disgenet.org/browser/0/1/0/C0264733
